Disease: IGA Glomerulonephritis
Species: Homo sapiens
Database: DisGeNET, curated associations
UMLS: C0017661
Class: Disease or Syndrome

Associated genes (34):
- TNFSF13 (TNF superfamily member 13): score 0.50; CTD; 1 papers
- VAV3 (vav guanine nucleotide exchange factor 3): score 0.41; CTD; 1 papers
- CARD9 (caspase recruitment domain family member 9): score 0.41; CTD; 1 papers
- AGT (angiotensinogen): score 0.40; CTD; 1 papers
- ACE (angiotensin I converting enzyme): score 0.40; CTD; 2 papers
- TGFB1 (transforming growth factor beta 1): score 0.40; CTD; 1 papers
- CFHR3 (complement factor H related 3): score 0.37; CTD; 1 papers
- HLA-DQB1 (major histocompatibility complex, class II, DQ beta 1): score 0.36; CTD; 1 papers
- CFHR1 (complement factor H related 1): score 0.35; CTD; 1 papers
- ST6GALNAC2 (ST6 N-acetylgalactosaminide alpha-2,6-sialyltransferase 2): score 0.33; CTD; 1 papers
- SPRY2 (sprouty RTK signaling antagonist 2): score 0.32; CTD; 0 papers
- TIMP1 (TIMP metallopeptidase inhibitor 1): score 0.31; CTD; 1 papers
- C1QA (complement C1q A chain): score 0.30; CTD; 2 papers
- C1QB (complement C1q B chain): score 0.30; CTD; 1 papers
- C2 (complement C2): score 0.30; CTD; 1 papers
- CD44 (CD44 molecule (IN blood group)): score 0.30; CTD; 1 papers
- DEFA5 (defensin alpha 5): score 0.30; CTD; 2 papers
- GPR183 (G protein-coupled receptor 183): score 0.30; CTD; 1 papers
- FOXM1 (forkhead box M1): score 0.30; CTD; 1 papers
- LAIR1 (leukocyte associated immunoglobulin like receptor 1): score 0.30; CTD; 1 papers
- MAN2B1 (mannosidase alpha class 2B member 1): score 0.30; CTD; 1 papers
- PLAU (plasminogen activator, urokinase): score 0.30; CTD; 1 papers
- LAPTM5 (lysosomal protein transmembrane 5): score 0.30; CTD; 1 papers
- PRC1 (protein regulator of cytokinesis 1): score 0.30; CTD; 1 papers
- AURKB (aurora kinase B): score 0.30; CTD; 1 papers
- CD163 (CD163 molecule): score 0.30; CTD; 1 papers
- LHFPL2 (LHFPL tetraspan subfamily member 2): score 0.30; CTD; 1 papers
- MERTK (MER proto-oncogene, tyrosine kinase): score 0.30; CTD; 1 papers
- HPSE (heparanase): score 0.30; CTD; 1 papers
- VSIG4 (V-set and immunoglobulin domain containing 4): score 0.30; CTD; 1 papers
- CORO1C (coronin 1C): score 0.30; CTD; 1 papers
- SLC43A3 (solute carrier family 43 member 3): score 0.30; CTD; 1 papers
- KIF15 (kinesin family member 15): score 0.30; CTD; 1 papers
- MS4A6A (membrane spanning 4-domains A6A): score 0.30; CTD; 1 papers
